oocytes
Homo sapiens, Harmonizome dataset Phosphosite Textmining Biological Term Annotations

Set type: biological term
Association: protein-biological term associations by occurrence of biological term in abstracts of publications describing phosphosite on protein
Measurement: association by text-mining

Genes (139):
- OPRM1 (opioid receptor mu 1)
- AURKB (aurora kinase B)
- PRKAA2 (protein kinase AMP-activated catalytic subunit alpha 2)
- OPRK1 (opioid receptor kappa 1)
- KCND2 (potassium voltage-gated channel subfamily D member 2)
- KCNQ3 (potassium voltage-gated channel subfamily Q member 3)
- INSR (insulin receptor)
- TH (tyrosine hydroxylase)
- CNGB1 (cyclic nucleotide gated channel subunit beta 1)
- AQP1 (aquaporin 1 (Colton blood group))
- EMD (emerin)
- SCN2A (sodium voltage-gated channel alpha subunit 2)
- AKT1 (AKT serine/threonine kinase 1)
- SCN5A (sodium voltage-gated channel alpha subunit 5)
- ESPL1 (extra spindle pole bodies like 1, separase)
- PKMYT1 (protein kinase, membrane associated tyrosine/threonine 1)
- LCK (LCK proto-oncogene, Src family tyrosine kinase)
- KCNK10 (potassium two pore domain channel subfamily K member 10)
- OPRD1 (opioid receptor delta 1)
- STAT3 (signal transducer and activator of transcription 3)
- KCNN4 (potassium calcium-activated channel subfamily N member 4)
- CNGB3 (cyclic nucleotide gated channel subunit beta 3)
- THRA (thyroid hormone receptor alpha)
- VIM (vimentin)
- HMGN1 (high mobility group nucleosome binding domain 1)
- SLC6A6 (solute carrier family 6 member 6)
- KCNQ1 (potassium voltage-gated channel subfamily Q member 1)
- SCNN1A (sodium channel epithelial 1 subunit alpha)
- KCNK3 (potassium two pore domain channel subfamily K member 3)
- ITPR1 (inositol 1,4,5-trisphosphate receptor type 1)
- SLC12A2 (solute carrier family 12 member 2)
- GRIN2B (glutamate ionotropic receptor NMDA type subunit 2B)
- NBN (nibrin)
- KCNA2 (potassium voltage-gated channel subfamily A member 2)
- MYL12B (myosin light chain 12B)
- WNK1 (WNK lysine deficient protein kinase 1)
- CABP1 (calcium binding protein 1)
- GJA1 (gap junction protein alpha 1)
- NCAPH (non-SMC condensin I complex subunit H)
- CPEB1 (cytoplasmic polyadenylation element binding protein 1)
- PDE3A (phosphodiesterase 3A)
- KCNJ3 (potassium inwardly rectifying channel subfamily J member 3)
- MAPK14 (mitogen-activated protein kinase 14)
- KCNJ13 (potassium inwardly rectifying channel subfamily J member 13)
- RACK1 (receptor for activated C kinase 1)
- RGS7 (regulator of G protein signaling 7)
- KCNMA1 (potassium calcium-activated channel subfamily M alpha 1)
- KCNQ2 (potassium voltage-gated channel subfamily Q member 2)
- NEK9 (NIMA related kinase 9)
- SCNN1G (sodium channel epithelial 1 subunit gamma)
- RAF1 (Raf-1 proto-oncogene, serine/threonine kinase)
- KCNJ4 (potassium inwardly rectifying channel subfamily J member 4)
- PIKFYVE (phosphoinositide kinase, FYVE-type zinc finger containing)
- CLCN2 (chloride voltage-gated channel 2)
- P2RX2 (purinergic receptor P2X 2)
- SLC12A5 (solute carrier family 12 member 5)
- SLC38A3 (solute carrier family 38 member 3)
- CHRNA7 (cholinergic receptor nicotinic alpha 7 subunit)
- ASIC1 (acid sensing ion channel subunit 1)
- KCNC3 (potassium voltage-gated channel subfamily C member 3)
- KCNE1 (potassium voltage-gated channel subfamily E regulatory subunit 1)
- TP63 (tumor protein p63)
- RAN (RAN, member RAS oncogene family)
- CNGA1 (cyclic nucleotide gated channel subunit alpha 1)
- KSR1 (kinase suppressor of ras 1)
- NEDD4L (NEDD4 like E3 ubiquitin protein ligase)
- GRM1 (glutamate metabotropic receptor 1)
- LBR (lamin B receptor)
- ACACA (acetyl-CoA carboxylase alpha)
- SLC2A4 (solute carrier family 2 member 4)
- SGK1 (serum/glucocorticoid regulated kinase 1)
- RPS6 (ribosomal protein S6)
- KCNK18 (potassium two pore domain channel subfamily K member 18)
- CFTR (CF transmembrane conductance regulator)
- AQP2 (aquaporin 2)
- CYSLTR1 (cysteinyl leukotriene receptor 1)
- KCNA1 (potassium voltage-gated channel subfamily A member 1)
- KCNK2 (potassium two pore domain channel subfamily K member 2)
- SPAG5 (sperm associated antigen 5)
- MAPK1 (mitogen-activated protein kinase 1)
- RBM8A (RNA binding motif protein 8A)
- KCNC4 (potassium voltage-gated channel subfamily C member 4)
- EEF2 (eukaryotic translation elongation factor 2)
- SLC12A1 (solute carrier family 12 member 1)
- SLC1A2 (solute carrier family 1 member 2)
- FXYD1 (FXYD domain containing ion transport regulator 1)
- GRIN2A (glutamate ionotropic receptor NMDA type subunit 2A)
- POLR2A (RNA polymerase II subunit A)
- SF3B1 (splicing factor 3b subunit 1)
- KCNH2 (potassium voltage-gated channel subfamily H member 2)
- PRKAA1 (protein kinase AMP-activated catalytic subunit alpha 1)
- KCNJ1 (potassium inwardly rectifying channel subfamily J member 1)
- SLC1A1 (solute carrier family 1 member 1)
- CDK1 (cyclin dependent kinase 1)
- CASP2 (caspase 2)
- STAT2 (signal transducer and activator of transcription 2)
- RGS10 (regulator of G protein signaling 10)
- GRIA1 (glutamate ionotropic receptor AMPA type subunit 1)
- MAPK3 (mitogen-activated protein kinase 3)
- AQP4 (aquaporin 4)
- BANF1 (barrier to autointegration nuclear assembly factor 1)
- FBXO43 (F-box protein 43)
- STMN1 (stathmin 1)
- KCNJ5 (potassium inwardly rectifying channel subfamily J member 5)
- STK39 (serine/threonine kinase 39)
- NME1 (NME/NM23 nucleoside diphosphate kinase 1)
- MOS (MOS proto-oncogene, serine/threonine kinase)
- SLC6A4 (solute carrier family 6 member 4)
- SLC12A3 (solute carrier family 12 member 3)
- CANX (calnexin)
- CHEK2 (checkpoint kinase 2)
- LTB4R (leukotriene B4 receptor)
- AURKC (aurora kinase C)
- SCNN1B (sodium channel epithelial 1 subunit beta)
- SLC14A2 (solute carrier family 14 member 2)
- WEE2 (WEE2 oocyte meiosis inhibiting kinase)
- KCNJ12 (potassium inwardly rectifying channel subfamily J member 12)
- CACNA1E (calcium voltage-gated channel subunit alpha1 E)
- TRPV1 (transient receptor potential cation channel subfamily V member 1)
- PIN1 (peptidylprolyl cis/trans isomerase, NIMA-interacting 1)
- CLCN1 (chloride voltage-gated channel 1)
- EGFR (epidermal growth factor receptor)
- H3C1 (H3 clustered histone 1)
- STAT1 (signal transducer and activator of transcription 1)
- SLC1A6 (solute carrier family 1 member 6)
- BRAF (B-Raf proto-oncogene, serine/threonine kinase)
- MAPK8 (mitogen-activated protein kinase 8)
- SRC (SRC proto-oncogene, non-receptor tyrosine kinase)
- CHRNA4 (cholinergic receptor nicotinic alpha 4 subunit)
- SSB (small RNA binding exonuclease protection factor La)
- SLC12A4 (solute carrier family 12 member 4)
- WNK4 (WNK lysine deficient protein kinase 4)
- CDC25C (cell division cycle 25C)
- MIP (major intrinsic protein of lens fiber)
- AURKA (aurora kinase A)
- CHEK1 (checkpoint kinase 1)
- ATM (ATM serine/threonine kinase)
- CACNA1B (calcium voltage-gated channel subunit alpha1 B)
- PTBP1 (polypyrimidine tract binding protein 1)
